ZNF90 (zinc finger protein 90)
Homo sapiens, ChEA3 tissue library, skin

Content: genes co-expressed with the factor in samples of this tissue

Co-expressed genes (300):
NANOG, ZNF850, ATCAY, ZNF724, DRAXIN, ZNF714, CHST6, WNK3, PCYT1B, RIMKLA, NR5A2, ZNF738, PIPOX, FAM124A, JAKMIP2, ZNF620, PIWIL2, VASH2, TEX15, ZNF101, GPR63, PIF1, ZNF525, FUT9, ZNF253,
ZBTB3, ZNF813, ZSCAN2, ZNF626, ZNF826P, RP5-1155K23.4, PRDM14, ZNF8, ZNF483, ZBTB8B, CECR2, CRIPTO3, ZNF766, PCDH11X, SALL4, NLRP12, ZNF556, CHRNA7, SYNE4, ZNF713, CTD-2521M24.4, CHEK2, RIMS2, ACBD7, SAG,
SCAI, TMEM266, ZFP42, FUT1, TUNAR, CA5A, PTCHD1, TMEM170A, TRIM71, ZNF681, MRPS17P1, LIN28A, CNTNAP2, RPL39L, DHODH, JARID2, ZNF486, HAMP, TLCD3B, B3GALT1, FAM221A, ZNF829, RIT2, VENTX, CTC-281F24.3,
RP11-307A17.2, FRRS1L, SLC19A3, ADGRG2, NPFFR1, GNG4, ZNF665, ZNF876P, TCF23, USHBP1, CFAP92, SPIB, NCMAP, CRX, PRR19, SLC26A8, ACVR2B, JADE1, CALN1, KCNG4, ZNF793, RP11-168P6.2, MEFV, C5AR2, SPMIP5,
IZUMO2, CYP1A2, SCIMP, GABRB3, PDZD7, MORN3, TET1, ZNF382, RP13-362E11.3, POLR1G, GEMIN6, TPTEP1, MYT1L, ARID3B, C5AR1, FCAR, DPPA4, MAST1, LARP7, CEACAM22P, TMEM105, ADCY2, TMEM120B, PSPN, CRIPTO,
KIR3DX1, PDE4C, ABHD18, ZNF154, ZNF730, USP44, CALCR, GRID2, CCDC198, ZNF554, CATSPERG, TERF1, ABHD12B, ATP1A4, ZFR2, IL17RD, RP11-397K18.1, ACOXL, RP11-586D19.1, HELLS, IGSF1, TERB1, NANOGP8, IL12RB1, CTRC,
SULT2A1, ABHD1, KNOP1, ANKRD18CP, METTL2B, FFAR4, GLB1L3, RP11-77H9.1, CCDC150, BNIP3P9, PTGES3L, TMEM213, CLNK, BEND4, ZNF93, GFI1B, AC073065.3, BCL2L15, FCRL2, RHBG, BEND2, CD200, SMIM31, LIN28B, DNMT3B,
CDC20B, MRO, KLKB1, ADGRD2, RP11-346I3.2, PKIB, ZBTB8A, ADD2, STMND1, SLC36A2, ZNF660, CEP76, OLA1P2, DGKB, PLPP2, ZNF788P, BNIP3P28, MOBP, RP11-277E18.2, ZNF121, SLC24A2, TSSC2, HCAR1, WDR31, ZNF765,
AC110926.4, CACNG8, P2RX5-TAX1BP3, SEMA6A, DPPA2, OR51E2, MTCO1P25, RORB, TSLIG3C, KLB, CHRNB4, RBM22P2, CPAMD8, CMB9-22P13.1, ZFP14, AK7, PPP5D1P, HMGB1P8, CABP4, L1TD1, PTGR2, TPTE2P2, WDR17, ADAMTS16, CTCFL,
AP006285.1, AP006285.2, HAP1, ZNF835, LINC02210, AASS, AC016712.1, CGAS, ZNF383, PDE6B, SCLY, ZNF844, FBXL18, C2orf81, COL9A1, FAM9C, LINC03042, SV2C, FAM161A, ZNF674, YWHAQP5, SGSM1, DAND5, FZD5, GTF2H2,
SLC28A2, ASB18, RP11-58E21.1, RP5-1000K24.2, VSIG1, PLEKHD1, NR6A1, ZIM3, ZNF785, ZNF208, LRRD1, FAM9B, PDCD6IPP2, BCL2L14, RP11-231P20.2, FAM227A, RP11-15G8.1, MSANTD1, ZNF396, PIM2, YPEL1, TRIM73, SNRPN, NLN, PRAM1,
ST18, KIF6, MTFMT, ANKRD62, SLC2A14, DNAJC5B, SLC13A5, ZNF169, NAP1L6P, RP11-44F14.1, ZNF774, AP4S1, MTND2P14, DACT3, E2F5, NDUFB8P1, MPLKIP, SPIRE2, CALB1, PIWIL1, MYOZ3, CRIP3, RP11-624J6.2, SVOP, CFAP97D1
